Organism: Bos taurus
Source: Gene Ontology annotations
Aspect: biological process
Evidence codes: IBA biological aspect of ancestor; IEA electronic annotation; ISS sequence or structural similarity

Genes annotated directly (4):
- AIF1 (allograft inflammatory factor 1): involved in, ISS
- CDC42 (cell division cycle 42): involved in, ISS
- MYH9 (myosin heavy chain 9): involved in, ISS (has input collagen type I trimer)
- VAMP7 (vesicle associated membrane protein 7): involved in, IBA; ISS PMID:15133481

Genes annotated directly: involved in, IEA (8):
- SH3BP1 (SH3 domain binding protein 1)
- CLCN2 (chloride voltage-gated channel 2)
- RAC1 (Rac family small GTPase 1)
- GSN (gelsolin)
- ARHGAP25 (Rho GTPase activating protein 25)
- ARHGAP12 (Rho GTPase activating protein 12)
- FCGR1A (Fc gamma receptor Ia)
- ADGRB1 (adhesion G protein-coupled receptor B1)

Further genes annotated to more specific terms (5):
XKR8 XKR7 THBS1 XKR4 XKR6

GO term: phagocytosis, engulfment
The internalization of bacteria, immune complexes and other particulate matter or of an apoptotic cell by phagocytosis, including the membrane and cytoskeletal processes required, which involves one of three mechanisms: zippering of pseudopods around a target via repeated receptor-ligand interactions, sinking of the target directly into plasma membrane of the phagocytosing cell, or induced uptake via an enhanced membrane ruffling of the phagocytosing cell similar to macropinocytosis.
Identifier: GO:0006911
Parent terms: is a plasma membrane invagination; part of phagocytosis
Child terms with annotated genes: engulfment of apoptotic cell (7)
